# PMC8948659-ADVS-9-2104491-s013.xlsx-Sheet1-Supplemental Table 9 Related To Figure 7 Differential Genes Highly Correlated With TP53 Deletion In H929 Cells By RNA-seq TP53

Organism: Homo sapiens
Source: Enrichr library Rummagene transcription factors
Set type: gene sets mined from supplementary tables of open-access papers
Resource: https://rummagene.com/

Genes (1389):
A4GALT, AAK1, AAMDC, ABCA2, ABCA3, ABCA7, ABCB9, ABHD8, ABI1, ACADVL, ACAP1, ACER3, ACP6, ACSF3, ACSS1, ACTR3, ACTR6, ACVR1, ACVR2B, ACY3, ADAM19, ADAMTS14, ADARB1, ADCK2, ADCY7,
ADGRE2, ADGRE5, AGGF1, AGO2, AGPAT2, AGRN, AGTRAP, AHNAK, AIM2, AJAP1, AK1, AK4, AK4P3, AK6, ALDH5A1, ALDH6A1, AMH, AMOTL1, AMPD3, ANAPC2, ANKDD1A, ANKH, ANKRD11, ANKRD12, ANKRD16,
ANKRD23, ANKRD33B, ANKRD44, ANKRD50, ANO10, ANTXR1, ANTXR2, ANXA2R, AP1S2, APBA2, APH1B, APOBEC3B, APOBEC3D, APOBEC3F, APOBEC3G, APOBEC3H, APOL1, APOL2, APRT, ARHGAP10, ARHGAP18, ARHGAP44, ARHGAP9, ARHGDIB, ARHGEF1,
ARHGEF17, ARHGEF3, ARID1B, ARID3A, ARL4C, ARL5A, ARPC1A, ARRDC3, ARSK, ASAP3, ASB13, ASB16, ASB2, ASPH, ASTE1, ATAD2B, ATAD3A, ATAD3B, ATAD3C, ATF3, ATG10, ATN1, ATP11C, ATP6V0A1, ATP6V1E2,
ATP7A, ATP8A1, AUTS2, AVPI1, B4GALNT4, B4GALT1, B4GALT3, BACE2, BAG2, BAIAP2L1, BAMBI, BANP, BARD1, BASP1, BAX, BBS2, BCAS3, BCL2L11, BCL7A, BCORL1, BEX1, BEX2, BEX3, BEX4, BICDL1,
BIN1, BLTP3B, BLVRA, BMF, BMI1, BMP6, BRD3, BRD3OS, BRD9, BRPF3, BSCL2, BTN2A1, BTN2A2, BTN2A3P, BTNL9, C1R, C4A, C4B, C4B_2, CA2, CACNA2D1, CACNA2D4, CAMK1D, CAMK2D, CAMK2G,
CARD11, CASK, CASP4, CASP5, CASP8AP2, CBL, CBLN1, CBS, CBX6, CBY1, CCDC110, CCDC125, CCDC163, CCDC28A, CCDC74A, CCDC74B, CCDC78, CCDC88B, CCDC90B, CCL18, CCL3, CCL3L1, CCL3L3, CCNG1, CCR1,
CCR10, CCT5, CD276, CD28, CD3E, CD48, CD53, CD68, CD99, CDK10, CDK14, CDK19, CDK5, CDKN1A, CDKN2D, CELF2, CEMIP2, CEND1, CENPH, CENPK, CENPQ, CENPS, CENPS-CORT, CEP128, CEP164,
CEP170B, CERK, CERS4, CETN2, CFAP36, CFD, CHMP1A, CHST11, CIBAR1, CILK1, CKLF, CKMT1A, CKMT1B, CLCN2, CLCN4, CLIC4, CLK1, CLMN, CLPB, CLPTM1L, CMIP, CMTM7, CNBD2, CNFN, CNN2,
CNOT12, CNOT6L, CNPY4, COCH, COL24A1, COL27A1, COL9A3, COMMD3-BMI1, COMMD7, CORO1A, COTL1, COX20, COX4I1, COXFA4L2, CPEB1, CPLANE2, CPNE5, CPQ, CPTP, CPVL, CREB3L4, CREM, CRIM1, CRIPT, CRK,
CRTC3, CSF2RB, CSK, CSNK1E, CTAG1A, CTAG1B, CTDSP2, CTHRC1, CTSB, CTSL, CTSS, CTSV, CTTN, CTXN1, CWC27, CXADR, CXCR3, CXXC5, CYB5D2, CYB5R4, CYFIP2, CYP20A1, CYP2R1, CYP2U1, CYRIA,
CYSRT1, CYTIP, DAPK1, DCBLD1, DCC, DCLRE1C, DCP2, DDAH2, DDB2, DDIT3, DDOST, DDR2, DDX41, DEK, DENND1C, DENND2D, DENND4C, DENND6B, DEPDC5, DEPTOR, DET1, DGAT2, DGKD, DHFR, DHFR2,
DHRS2, DHRS7, DHX40, DIAPH1, DIMT1, DIP2C, DIS3L, DKK1, DLG3, DLL3, DMXL2, DNAJB12, DNASE1L1, DNASE2, DNLZ, DNMT3B, DOCK6, DOK3, DPH6, DPYD, DPYSL2, DSG2, DTNA, DUSP10, DUSP14,
DUSP16, DUSP22, DUSP4, DYNLRB1, DYNLT1, DYRK3, DZIP3, E2F5, EDA2R, EDF1, EED, EEF1A2, EEF1AKMT3, EGR1, EIF2AK3, EIF2AK4, EIF4G1, EIF5A2, ELK3, ELOVL6, ELOVL7, EMC8, EMID1, EMSY, ENC1,
ENO3, EPB41L3, EPB41L4B, ERAP1, ERBIN, ERC1, ERF, ERN1, ERO1B, ETFB, ETHE1, ETV6, EVA1B, EVC2, EVI2A, EVI2B, EVL, EXOC3, EXT1, EXTL2, F2R, FABP6, FADD, FAF2, FAHD2A,
FAHD2B, FAM107B, FAM131C, FAM13B, FAM162A, FAM169A, FAM171A1, FAM234A, FAM50B, FAR2, FBXL7, FBXO2, FBXO31, FBXO41, FBXO6, FBXW7, FCHO2, FCHSD2, FCMR, FCRL2, FDXR, FERMT3, FES, FEZ1, FGFR3,
FGFR4, FGGY, FHIT, FICD, FITM2, FKBP9, FLNA, FLOT2, FNBP1, FNDC3B, FOSB, FOXC1, FOXO4, FOXP2, FRMD6, FSTL5, FUCA1, FURIN, FUZ, FYCO1, GAB1, GABBR1, GADD45A, GALM, GALNS,
GALNT1, GALNT10, GALNT11, GALNT4, GAMT, GATM, GCK, GDPD5, GEMIN5, GGT1, GGT2P, GGT3P, GGT7, GGTLC1, GGTLC2, GGTLC3, GINS2, GLCCI1, GLCE, GLDC, GNAI1, GNG10, GNG4, GNG7, GPAT3,
GPC4, GPI, GPR160, GPRIN1, GPX1, GREB1, GRN, GSE1, GSS, GSTM2, GTF2H2, GTF2H2C, GTF2H2C_2, GTF2IRD1, GTF2IRD2, GTF2IRD2B, GTF3C3, GTF3C4, GTF3C5, H1-2, H2AC20, H2AC25, H2AC4, H2AC8, H2BC13,
H2BC5, H4C1, H4C11, H4C12, H4C13, H4C14, H4C15, H4C16, H4C2, H4C3, H4C4, H4C5, H4C6, H4C8, H4C9, H6PD, HAGH, HAGHL, HARS1, HBB, HBD, HBEGF, HBP1, HCN3, HCST,
HDAC10, HDAC3, HELZ2, HERC3, HES1, HEXB, HEY1, HEYL, HID1, HIKESHI, HIP1, HIVEP1, HIVEP2, HIVEP3, HLX, HMBOX1, HMGXB3, HMOX1, HNRNPA1, HNRNPA1L2, HNRNPA1L3, HOOK1, HOXC9, HS3ST3A1, HS3ST3B1,
HSD17B11, HSD17B4, HSD17B6, HSPA1B, HSPA4, HSPA4L, HSPA8, HSPA9, HSPB1, ICA1, ICAM1, ICAM2, ICAM5, ICOSLG, ID2, ID3, IDH1, IER3, IFI27, IFI27L1, IFI27L2, IFIT3, IFITM1, IFITM3, IFNGR1,
IFT172, IFT52, IFT74, IGF2BP2, IGFBP7, IGIP, IGLL1, IGLL5, IGSF8, IK, IL17RC, IL4R, IMMP2L, INAFM2, INAVA, ING4, INO80C, INPP4A, INPP5D, INPP5E, INTS4, IQSEC3, IRAK2, IRF9, IRX5,
ISOC1, ISYNA1, ITGA3, ITGA4, ITGA6, ITGAL, ITGB5, ITM2C, ITPKC, ITPRIP, ITPRIPL1, JADE2, JADE3, JAG1, JAG2, JAKMIP1, JAKMIP2, JMJD8, JPH1, JSRP1, JUN, JUP, KCNC3, KCNJ11, KCNK12,
KCNQ5, KCNS3, KCTD21, KCTD3, KCTD8, KDM5B, KHDRBS3, KIAA0513, KIAA0930, KIAA1671, KIAA1755, KIF18A, KIF1B, KIF23, KLF2, KLF6, KLHDC2, KLHL29, KLHL36, KRABD5, KTI12, L3MBTL1, LACTB2, LAMC1, LAMTOR1,
LAPTM4A, LAPTM4B, LAT, LAT2, LCAT, LCP2, LDAF1, LDHD, LDLRAD2, LHX2, LILRA1, LILRA2, LILRA3, LILRA4, LILRA6, LILRB1, LILRB2, LILRB5, LIN7B, LIPE, LMNA, LRP5, LRRC23, LRRC3, LRRC37A,
LRRC37A2, LRRC37A3, LRRC37B, LRRC8E, LRTOMT, LTO1, LY75, LY75-CD302, LYL1, LYRM7, LYST, MACROD1, MAF, MAGEA1, MAGEA10, MAGEA11, MAGEA12, MAGEA2, MAGEA2B, MAGEA3, MAGEA4, MAGEA6, MAGEA8, MAGEA9, MAGEA9B,
MAGEB1, MAGEB2, MAGEB4, MAGED1, MAN1A1, MAN1B1, MANEA, MAP1B, MAP1LC3B, MAP1LC3B2, MAP3K20, MAP3K5, MAPK13, MAPRE2, MARCHF9, MARCKS, MARCKSL1, MAST1, MASTL, MB, MB21D2, MCF2L, MCTP2, MCUB, MDM2,
ME1, ME3, MED30, MED7, MEF2C, MEGF9, MEI1, MELTF, METRN, MEX3B, MFAP3L, MFGE8, MGAT1, MGAT3, MGAT4B, MGLL, MIB2, MINDY1, MIOS, MISP3, MKRN1, MKRN4P, MLC1, MLXIP, MMP15,
MMP16, MMP17, MNMIP1, MOB3A, MOCS2, MOV10, MPHOSPH6, MPND, MRFAP1, MRFAP1L1, MRNIP, MRPL48, MRPS30, MSANTD4, MSL2, MSRA, MSRB2, MT1X, MT2A, MTCL1, MTCL2, MTERF1, MTFR1L, MTHFS, MTHFSD,
MTMR12, MTREX, MTUS1, MUC1, MVB12A, MVD, MX1, MX2, MYBL1, MYH9, MYO1C, MYO1E, MYO5A, MZB1, NAIP, NAMPT, NAP1L3, NARS2, NATD1, NBDY, NCALD, NCK2, NCS1, NDNF, NDRG1,
NDRG2, NDST1, NDUFAF5, NDUFS6, NDUFS8, NDUFV2, NECTIN1, NECTIN2, NEDD9, NEIL1, NEIL3, NELFB, NET1, NF1, NFIC, NFKBIZ, NHERF2, NINJ2, NIPAL2, NKX6-1, NLN, NMI, NPDC1, NPHP3, NPL,
NPM1, NRARP, NREP, NRG2, NSG2, NSUN2, NUAK1, NUDCD3, NUDT12, NUDT4, NUDT7, NUDT8, NUGGC, NUMA1, NXN, NXPE3, OAS1, OASL, OBSCN, OCIAD2, OCSTAMP, OR2W3, ORAI2, OSCP1, OSER1,
OTUB2, OTUD1, OTULIN, OTX1, P2RX5, P2RY1, P2RY10, P2RY6, P3H4, PACSIN1, PANK3, PAPSS1, PARP11, PCGF2, PCOLCE2, PDGFB, PDLIM1, PDLIM3, PDLIM7, PDP2, PELI3, PELO, PEMT, PER1, PEX10,
PGBD5, PHAX, PHF7, PHGDH, PHKA1, PHLDA1, PHLDA2, PHYH, PIAS2, PICALM, PIDD1, PIERCE1, PIEZO1, PIGB, PIK3CG, PIK3R1, PIK3R2, PIM2, PINK1, PIR, PITX1, PKIG, PKM, PKP2, PLAC1,
PLAG1, PLAGL1, PLAGL2, PLCD1, PLCG2, PLCL2, PLCXD1, PLD2, PLD4, PLEKHA1, PLEKHA2, PLEKHA7, PLEKHG4, PLEKHM3, PLEKHO2, PLK2, PLPP2, PLSCR3, PLXNA1, PLXNB2, PLXNC1, PMP22, POC1B-GALNT4, POFUT4, POLD3,
POLH, POLR3G, POPDC1, POU2AF1, PPCDC, PPFIA1, PPFIBP2, PPIC, PPP1R2, PPP1R2B, PPP1R2P1, PPP1R3D, PPP1R9A, PPP3CA, PPP4R3C, PPP6R1, PPP6R3, PRAG1, PRCP, PRDM15, PRDM5, PRELID1, PRELID2, PREPL, PRKAA1,
PRKAR2B, PRPF40B, PRR15, PRR5L, PRSS1, PRSS2, PRSS3, PRSS3P2, PRXL2A, PTGES3, PTK2, PTP4A1, PTP4A3, PTPMT1, PTPN12, PTPN2, PTPRF, PTPRU, PTTG1, PTTG2, PTTG3P, PURA, PYGB, QSOX1, QSOX2,
RAB11FIP2, RAB15, RAB24, RAB36, RAB39B, RAB6A, RAB6B, RAB6C, RAB6D, RABGGTB, RABL2A, RABL2B, RAC2, RAD1, RAD50, RAD52, RALGPS1, RAPGEF2, RAPGEF4, RAPGEF5, RARA, RARS1, RASA1, RASA4, RASA4B,
RASGRP3, RASSF5, RBM22, RBM38, RDH13, REEP5, RELL2, RENBP, RGL1, RGS12, RGS14, RGS3, RHBDD2, RHOC, RHOD, RHOQ, RIBC2, RIMOC1, RIOK2, RMND5A, RMND5B, RNASEL, RND3, RNF103, RNF121,
RNF130, RNF14, RNF141, RNF144A, RNF145, RNF157, RNF166, RNF168, RNF169, RNF32, ROM1, RPL13, RPL7A, RPRD1A, RPS27L, RPS3, RRAGD, RRM2B, RTKN, RYK, S100A10, S100A4, S100A6, SARM1, SAT2,
SBF2, SCAMP5, SCNN1B, SCRN1, SCYL2, SCYL3, SEC16A, SEC31B, SECTM1, SEL1L3, SELENOK, SEMA3G, SEMA4D, SENP8, SEPHS2, SEPTIN1, SEPTIN6, SEPTIN9, SERPINB8, SERPINE2, SERPINH1, SERTAD1, SETD5, SFT2D2, SFXN1,
SFXN2, SGK1, SGO2, SGSM2, SGTB, SH2D2A, SH2D4A, SH3BGRL2, SH3KBP1, SHISA4, SHLD3, SHOC2, SHROOM1, SHROOM3, SHTN1, SIK1, SIPA1, SIPA1L2, SIX5, SKAP1, SLA, SLAMF7, SLC12A2, SLC12A4, SLC12A5,
SLC12A6, SLC12A7, SLC12A8, SLC16A13, SLC16A14, SLC17A9, SLC19A2, SLC25A20, SLC25A25, SLC25A29, SLC25A30, SLC25A45, SLC25A46, SLC27A1, SLC27A3, SLC2A5, SLC2A9, SLC31A2, SLC35A4, SLC35F1, SLC35F5, SLC35G1, SLC36A4, SLC37A1, SLC37A2,
SLC37A3, SLC43A1, SLC43A2, SLC43A3, SLC44A1, SLC6A8, SLC7A2, SLC7A5, SLC8B1, SLC9A1, SLC9A9, SLCO3A1, SLCO4C1, SLFN11, SLFN13, SLPI, SLX1A, SLX1B, SMAD6, SMAGP, SMIM15, SMOX, SNAI3, SNAPC5, SNCA,
SNX18, SNX21, SNX24, SNX9, SOCS2, SOD1, SORBS3, SOS1, SOX12, SOX4, SP110, SPACA9, SPATA2L, SPATA33, SPCS2, SPDL1, SPECC1, SPG7, SPN, SPOP, SPRED2, SPRR2A, SPRR2B, SPRR2D, SPRR2E,
SPRR2F, SPRR2G, SPRY1, SPSB2, SPTBN2, SQSTM1, SRA1, SRCIN1, SRD5A1, SRFBP1, SRGAP2, SRP19, SS18, SSBP2, SSNA1, ST3GAL6, ST8SIA4, STARD10, STARD4, STARD5, STC2, STING1, STK10, STK38L, STMN3,
STN1, STON2, SUB1, SUCO, SULF2, SURF1, SURF4, SUSD3, SVIL, SWT1, SYNE3, TAF1C, TAF7, TAFA5, TANC1, TARBP1, TASL, TBC1D1, TBC1D30, TBC1D9, TCEA2, TCEAL3, TCEAL5, TCF25, TCN2,
TCOF1, TCTN2, TDRD7, TENM3, TEX19, TFAP2C, TFEB, TFR2, TGFB1, TGFBR2, TGFBR3L, TGIF2, THAP12, THEMIS2, TIAM1, TJP1, TJP2, TLCD3A, TLE4, TLNRD1, TM7SF2, TMCO6, TMED7, TMED7-TICAM2, TMEM116,
TMEM120B, TMEM126A, TMEM126B, TMEM128, TMEM141, TMEM161B, TMEM164, TMEM167A, TMEM198, TMEM203, TMEM242, TMEM243, TMEM245, TMEM250, TMEM41A, TMEM87B, TMEM8B, TMEM97, TMSB15A, TMTC4, TNFAIP8, TNFRSF10A, TNFRSF10B, TNFRSF10C, TNFRSF10D,
TNFRSF12A, TNFRSF1A, TNFRSF21, TNK2, TNRC6C, TOGARAM1, TOM1, TOM1L2, TOMT, TOR4A, TOX2, TP53, TP53I11, TPBG, TPCN2, TPM4, TPST2, TPTEP2-CSNK1E, TRAF2, TRAF3IP2, TRAM1, TRAPPC2L, TRIM41, TRIP6, TRIQK,
TRPM2, TRPV2, TSC1, TSC22D3, TSPAN3, TSPAN4, TSPAN7, TSPO, TSPYL4, TSTD1, TTC1, TTC7A, TTF1, TTLL3, TUBB2A, TUBB2B, TUBB4A, TUFT1, TXNDC11, TXNDC16, TYMP, TYMS, UAP1L1, UBASH3B, UBE3B,
UBLCP1, UCP2, UGCG, ULK3, USP10, USP2, USP35, UTP15, UTRN, UVRAG, VAMP5, VASP, VAV3, VDAC1, VOPP1, VPS37C, WDPCP, WDR1, WDR25, WDR36, WDR41, WDR45, WDR5, WDR55, WNT10B,
WWC1, WWC2, XYLT1, YES1, YPEL3, ZBTB42, ZBTB47, ZBTB7B, ZBTB8A, ZC2HC1A, ZC3H18, ZC3H7A, ZC4H2, ZCCHC14, ZCCHC9, ZDHHC11, ZDHHC11B, ZDHHC7, ZFAT, ZFP36, ZFP36L1, ZFYVE21, ZFYVE9, ZMAT3, ZMYND8,
ZNF12, ZNF184, ZNF189, ZNF219, ZNF24, ZNF250, ZNF251, ZNF266, ZNF275, ZNF276, ZNF318, ZNF341, ZNF354B, ZNF358, ZNF362, ZNF496, ZNF526, ZNF532, ZNF561, ZNF562, ZNF703, ZNF764, ZNF768, ZNF780A, ZNF780B,
ZNF784, ZNF880, ZPR1, ZRANB1, ZSCAN12, ZSCAN2, ZSCAN26, ZSCAN30, ZSCAN5A, ZSCAN5B, ZSCAN5C, ZSCAN5DP, ZSWIM3, ZSWIM6

Study: PMC8948659
